Cell type: Lymphocyte, Lacrimal gland
Species: Mus musculus
Database: CellMarker 2.0
Cell Ontology: CL:0000542
Papers: Defining epithelial cell dynamics and lineage relationships in the developing lacrimal gland. Development (Cambridge, England) 2017 (PMID 28576768)
Tissue: Lacrimal gland
Condition: normal

Marker genes (15):
- Cd37 (CD37 antigen): single-cell sequencing (PMID 28576768)
- Cd3g (CD3 antigen, gamma polypeptide): single-cell sequencing (PMID 28576768)
- Cd52 (CD52 antigen): single-cell sequencing (PMID 28576768)
- Coro1a (coronin, actin binding protein 1A): single-cell sequencing (PMID 28576768)
- Cxcr6 (C-X-C motif chemokine receptor 6): single-cell sequencing (PMID 28576768)
- Gmfg (glia maturation factor, gamma): single-cell sequencing (PMID 28576768)
- Klk8 (kallikrein related-peptidase 8): single-cell sequencing (PMID 28576768)
- Lat (linker for activation of T cells): single-cell sequencing (PMID 28576768)
- Lgals3 (lectin, galactose binding, soluble 3): single-cell sequencing (PMID 28576768)
- Lsp1 (lymphocyte specific 1): single-cell sequencing (PMID 28576768)
- Pim1 (Pim1, proto-oncogene, serine/threonine kinase): single-cell sequencing (PMID 28576768)
- Ptprcap (protein tyrosine phosphatase receptor type C polypeptide-associated protein): single-cell sequencing (PMID 28576768)
- Rgcc (regulator of cell cycle): single-cell sequencing (PMID 28576768)
- Rgs1 (regulator of G-protein signaling 1): single-cell sequencing (PMID 28576768)
- Srgn (serglycin): single-cell sequencing (PMID 28576768)
